# germ plasm assembly

Organism: Danio rerio
Source: Gene Ontology annotations
Aspect: biological process
Evidence codes: IMP mutant phenotype

The aggregation, arrangement and bonding together of a set of components to form the germ plasm, the differentiated cytoplasm associated with an oocyte, egg or early embryo that will be inherited by the cells that will give rise to the germ line.

Genes annotated directly (1):
- buc (bucky ball): acts upstream of or within, IMP PMID:19249209

Further genes annotated to more specific terms (11):
tdrd6a, dctn2, tdrd1, tdrd7a, stk31, tdrd7b, pum1, tdrd6b, tdrd15, tdrd5, pld6

Identifier: GO:0007315
Parent terms: is a cytoplasm organization; is a cellular component assembly; part of oocyte anterior/posterior axis specification
Child terms with annotated genes: germ plasm RNA localization (1); P granule organization (10)
